# Lipodystrophy, Familial Partial

Organism: Homo sapiens
Source: Comparative Toxicogenomics Database

Marker or mechanism genes (7):
- CIDEC (cell death inducing DFFA like effector c): OMIM 615238
- CAV1 (caveolin 1): PMID 19793595
- PPARG (peroxisome proliferator activated receptor gamma): PMID 19793595
- LIPE (lipase E, hormone sensitive type): OMIM 615980
- LMNA (lamin A/C): PMID 12844477, 14510863, 16241930, 19793595
- AKT2 (AKT serine/threonine kinase 2): PMID 19793595
- PLIN1 (perilipin 1): OMIM 613877

Identifier: MESH:D052496
